sex determination
Danio rerio, Gene Ontology annotations

Any process that establishes and transmits the specification of sexual status of an individual organism.

Identifier: GO:0007530
Parent terms: is a developmental process involved in reproduction
Child terms with annotated genes: primary sex determination (1); germ-line sex determination (1); somatic sex determination (1); female sex determination (3); male sex determination (3)
Aspect: biological process
Evidence codes: IGI genetic interaction; IMP mutant phenotype; ISS sequence or structural similarity

Genes annotated directly (8):
- igf2bp3 (insulin like growth factor 2 mRNA binding protein 3): acts upstream of or within, IMP PMID:34214072
- fshb (follicle stimulating hormone subunit beta): acts upstream of or within, IGI with lhb PMID:25396299; IMP PMID:25396299
- kdm2aa (lysine demethylase 2A a): acts upstream of or within, IMP PMID:28806732
- tcf21 (transcription factor 21): involved in, ISS
- esr2b (estrogen receptor 2b): involved in, IMP PMID:26133072
- mettl3 (methyltransferase like 3): acts upstream of or within, IMP PMID:29196300
- lhb (luteinizing hormone subunit beta): acts upstream of or within, IGI with fshb PMID:25396299
- brca2 (BRCA2 DNA repair associated): acts upstream of or within, IMP PMID:21483806

Further genes annotated to more specific terms (4):
cyp19a1a, e2f5, cyp17a1, dmrt1
